# Trachea-ionocyte

Organism: Homo sapiens
Source: Harmonizome dataset Tabula Sapiens Gene-Cell Associations
Set type: cell type
Association: gene-cell type associations by differential expression of gene across cell types
Measurement: gene expression by RNA-seq

ionocyte from trachea associated with CL_0005006 (Tabula Sapiens)

Genes (100):
- BSND (barttin CLCNK type accessory subunit beta)
- DDX4 (DEAD-box helicase 4)
- FOXI2 (forkhead box I2)
- CYP26C1 (cytochrome P450 family 26 subfamily C member 1)
- FAM24B (family with sequence similarity 24 member B)
- FOXI1 (forkhead box I1)
- CLDN25 (claudin 25)
- ATP6V1B1 (ATPase H+ transporting V1 subunit B1)
- CLCNKB (chloride voltage-gated channel Kb)
- CYP26A1 (cytochrome P450 family 26 subfamily A member 1)
- TMEM61 (transmembrane protein 61)
- CLNK (cytokine dependent hematopoietic cell linker)
- CLCNKA (chloride voltage-gated channel Ka)
- MUC20 (mucin 20, cell surface associated)
- ATP6V1C2 (ATPase H+ transporting V1 subunit C2)
- OR5AS1 (olfactory receptor family 5 subfamily AS member 1)
- PACRG (parkin coregulated)
- SLC35F3 (solute carrier family 35 member F3)
- PDE1C (phosphodiesterase 1C)
- HEPACAM2 (HEPACAM family member 2)
- RET (ret proto-oncogene)
- SCNN1B (sodium channel epithelial 1 subunit beta)
- CSPG5 (chondroitin sulfate proteoglycan 5)
- MFSD6L (major facilitator superfamily domain containing 6 like)
- FAM131C (family with sequence similarity 131 member C)
- DGKI (diacylglycerol kinase iota)
- PKD2L1 (polycystin 2 like 1, transient receptor potential cation channel)
- ASIC2 (acid sensing ion channel subunit 2)
- PRPS2 (phosphoribosyl pyrophosphate synthetase 2)
- PDE11A (phosphodiesterase 11A)
- TPM1 (tropomyosin 1)
- ABCA3 (ATP binding cassette subfamily A member 3)
- MMP11 (matrix metallopeptidase 11)
- NREP (neuronal regeneration related protein)
- ZG16B (zymogen granule protein 16B)
- UPB1 (beta-ureidopropionase 1)
- ATP6V1G3 (ATPase H+ transporting V1 subunit G3)
- AMY2B (amylase alpha 2B)
- FXYD2 (FXYD domain containing ion transport regulator 2)
- CEL (carboxyl ester lipase)
- PTGES3L (prostaglandin E synthase 3 like)
- LRGUK (leucine rich repeats and guanylate kinase domain containing)
- CSTB (cystatin B)
- TMEM38A (transmembrane protein 38A)
- RAB11FIP3 (RAB11 family interacting protein 3)
- FBN2 (fibrillin 2)
- PPP1R12B (protein phosphatase 1 regulatory subunit 12B)
- PFKP (phosphofructokinase, platelet)
- BAMBI (BMP and activin membrane bound inhibitor)
- LAPTM4B (lysosomal protein transmembrane 4 beta)
- MMP15 (matrix metallopeptidase 15)
- SLC25A4 (solute carrier family 25 member 4)
- NEBL (nebulette)
- CNFN (cornifelin)
- GNMT (glycine N-methyltransferase)
- SLC13A3 (solute carrier family 13 member 3)
- AKR1B1 (aldo-keto reductase family 1 member B)
- EMC10 (ER membrane protein complex subunit 10)
- AMACR (alpha-methylacyl-CoA racemase)
- ACP5 (acid phosphatase 5, tartrate resistant)
- SCD (stearoyl-CoA desaturase)
- OBSCN (obscurin, cytoskeletal calmodulin and titin-interacting RhoGEF)
- GSTM3 (glutathione S-transferase mu 3)
- RNF152 (ring finger protein 152)
- SCUBE3 (signal peptide, CUB domain and EGF like domain containing 3)
- NAV1 (neuron navigator 1)
- MUC1 (mucin 1, cell surface associated)
- CACNB2 (calcium voltage-gated channel auxiliary subunit beta 2)
- FILIP1 (filamin A interacting protein 1)
- CDH22 (cadherin 22)
- LPCAT1 (lysophosphatidylcholine acyltransferase 1)
- ALDH1B1 (aldehyde dehydrogenase 1 family member B1)
- PHYHIPL (phytanoyl-CoA 2-hydroxylase interacting protein like)
- PKP2 (plakophilin 2)
- WDR72 (WD repeat domain 72)
- FADS2 (fatty acid desaturase 2)
- LRRK2 (leucine rich repeat kinase 2)
- KCNH2 (potassium voltage-gated channel subfamily H member 2)
- CRYL1 (crystallin lambda 1)
- NEURL1 (neuralized E3 ubiquitin protein ligase 1)
- SLC16A4 (solute carrier family 16 member 4)
- GCHFR (GTP cyclohydrolase I feedback regulator)
- SNTA1 (syntrophin alpha 1)
- ATP6V0D2 (ATPase H+ transporting V0 subunit d2)
- SLC45A3 (solute carrier family 45 member 3)
- FOXD1 (forkhead box D1)
- SFTPB (surfactant protein B)
- ISYNA1 (inositol-3-phosphate synthase 1)
- FDX1 (ferredoxin 1)
- C1QB (complement C1q B chain)
- SLC4A4 (solute carrier family 4 member 4)
- SPX (spexin hormone)
- ATP6V0A4 (ATPase H+ transporting V0 subunit a4)
- MDH1 (malate dehydrogenase 1)
- RIMS2 (regulating synaptic membrane exocytosis 2)
- HOPX (HOP homeobox)
- SC5D (sterol-C5-desaturase)
- SMIM24 (small integral membrane protein 24)
- GUCA1B (guanylate cyclase activator 1B)
- PCP4 (Purkinje cell protein 4)
